Sulfasalazine
Homo sapiens, Enrichr library IDG Drug Targets 2022

Set type: protein targets of a drug or compound
Resource: https://drugcentral.org/

Genes (15):
MAPK1 CA1 ACAT1 ALOX5 MMP1 PTGS2 SLC7A11 AR AKR1B1 TBXAS1 CA2 CASP1 PTGS1 SLC46A1 SLC10A1
